# endosome to plasma membrane transport vesicle

Organism: Mus musculus
Source: Gene Ontology annotations
Aspect: cellular component
Evidence codes: ISO sequence orthology

A transport vesicle that mediates transport from the endosome to the plasma membrane, and fuses with the plasma membrane to deliver lipids and membrane proteins to the plasma membrane and to release various cargo molecules, such as proteins or hormones, by exocytosis.

Genes annotated directly (3):
- Rab6a (RAB6A, member RAS oncogene family): located in, ISO
- Picalm (phosphatidylinositol binding clathrin assembly protein): located in, ISO
- App (amyloid beta precursor protein): located in, ISO

Identifier: GO:0070381
Synonyms: endosome to plasma membrane constitutive secretory pathway transport vesicle; endosome-plasma membrane transport vesicle
Parent terms: is a exocytic vesicle
